GO term: cellular response to amino acid stimulus
Species: Aspergillus nidulans FGSC A4
Database: Gene Ontology annotations
Description: Any process that results in a change in state or activity of a cell (in terms of movement, secretion, enzyme production, gene expression, etc.) as a result of an amino acid stimulus. An amino acid is a carboxylic acids containing one or more amino groups.
Identifier: GO:0071230
Synonyms: cellular response to amino acid
Parent terms: is a response to amino acid; is a cellular response to acid chemical
Child terms with annotated genes: cellular response to histidine (1); cellular response to L-arginine (2)
Aspect: biological process
Evidence codes: IBA biological aspect of ancestor; IEA electronic annotation

Genes annotated directly (3):
- ANIA_01762 (LAMTOR1/MEH1 family protein): involved in, IBA; IEA
- ANIA_04639 (ubiquitin-binding TORC1 subunit KOG1): involved in, IBA
- hulA: involved in, IEA

Further genes annotated to more specific terms (2):
- ANIA_08181 (ACT domain-containing protein)
- ANIA_04315 (putative AAA family ATPase GCN20)
